Organism: Homo sapiens
Source: KEA3, PIPs library
Content: binding partners predicted by PIPs

Interacting proteins (26):
- CBL (Cbl proto-oncogene)
- CBLB (Cbl proto-oncogene B)
- CDK7 (cyclin dependent kinase 7)
- CTTN (cortactin)
- DUSP16 (dual specificity phosphatase 16)
- DUSP6 (dual specificity phosphatase 6)
- FYN (FYN proto-oncogene, Src family tyrosine kinase)
- HDAC2 (histone deacetylase 2)
- HSP90AA1 (heat shock protein 90 alpha family class A member 1)
- MAP2K1 (mitogen-activated protein kinase kinase 1)
- MAP2K2 (mitogen-activated protein kinase kinase 2)
- MAPK1 (mitogen-activated protein kinase 1)
- MAPK3 (mitogen-activated protein kinase 3)
- PDGFRB (platelet derived growth factor receptor beta)
- POLR2A (RNA polymerase II subunit A)
- PSEN1 (presenilin 1)
- SHC3 (SHC adaptor protein 3)
- SOS1 (SOS Ras/Rac guanine nucleotide exchange factor 1)
- SSH1 (slingshot protein phosphatase 1)
- SSH2 (slingshot protein phosphatase 2)
- TBCB (tubulin folding cofactor B)
- TBCE (tubulin folding cofactor E)
- WAS (WASP actin nucleation promoting factor)
- WASL (WASP like actin nucleation promoting factor)
- XPO1 (exportin 1)
- ZAP70 (zeta chain of T cell receptor associated protein kinase 70)

Kinase: MAPK12 (mitogen-activated protein kinase 12)
